GO term: histamine biosynthetic process
Species: Canis lupus familiaris
Database: Gene Ontology annotations
Description: The chemical reactions and pathways resulting in the formation of histamine, a physiologically active amine, found in plant and animal tissue and released from mast cells as part of an allergic reaction in humans.
Identifier: GO:0001694
Synonyms: histamine anabolism; histamine biosynthesis; histamine formation; histamine synthesis
Parent terms: is a histamine metabolic process; is a biogenic amine biosynthetic process
Aspect: biological process
Evidence codes: IBA biological aspect of ancestor; IEA electronic annotation

Genes annotated directly (2):
- PRG3 (proteoglycan 3, pro eosinophil major basic protein 2): involved in, IEA
- HDC (histidine decarboxylase): involved in, IBA; IEA
